MP_ABNORMAL_MYOTOME_DEVELOPMENT
Mus musculus, MSigDB 2026.2.Mm, Mammalian Phenotype Ontology

malformation of or absence of the part of the somite that develops into the musculature

Exact source: MP:0000737

Members (16):
Pax1, Pax3, Mecom, Prdm1, Msgn1, Rtel1, Wdr19, Mesp2, Disp1, Aph1a, Myf6, Pdgfra, Dmrt2, Rbl2, Myf5, Dll3
